Organism: Homo sapiens
Source: DrugCentral

Targets (9):
- PSMA1 (proteasome 20S subunit alpha 1): pIC50 5.398; enzyme
- SLC8A1 (solute carrier family 8 member A1): pIC50 4.301; transporter
- CALM3 (calmodulin 3): inhibitor; mechanism of action; pID50 4.745; cytosolic other
- SCN5A (sodium voltage-gated channel alpha subunit 5): ion channel
- CALM1 (calmodulin 1): inhibitor; mechanism of action; pID50 4.745; cytosolic other
- CALM2 (calmodulin 2): inhibitor; mechanism of action; pID50 4.745; cytosolic other
- KCNH2 (potassium voltage-gated channel subfamily H member 2): ion channel
- CYP2D6 (cytochrome P450 family 2 subfamily D member 6 (gene/pseudogene)): pKi 7.757; enzyme
- HCN4 (hyperpolarization activated cyclic nucleotide gated potassium channel 4): pIC50 4.359; ion channel

Compound: aprindine
